# synaptic transmission, glutamatergic

Organism: Homo sapiens
Source: Harmonizome dataset GO Biological Process Annotations 2015
Set type: biological process

The process of communication from a neuron to another neuron across a synapse using the neurotransmitter glutamate. (Gene Ontology, GO_0035249)

Genes (35):
ALS2, CACNA1A, CACNB4, CDH8, CDK5, CLSTN3, CNIH2, CNIH3, GRIA1, GRIA2, GRIA3, GRIA4, GRID1, GRID2, GRIK1, GRIK2, GRIK3, GRIK4, GRIK5, GRIN1, GRIN2A, GRIN2B, GRIN2C, GRIN2D, GRIN3A,
GRIN3B, NAPA, P2RX1, PLAT, PRKN, SHC3, SLC17A7, SLC1A4, UNC13A, UNC13B

Link: http://amigo.geneontology.org/amigo/term/GO:0035249
